Gene list: Response to XIAP inhibitor
Species: Homo sapiens
Database: Enrichr library Enrichr Users Contributed Lists 2020
Set type: gene lists contributed by users
Resource: https://maayanlab.cloud/Enrichr

Genes (127):
- ACSL1 (acyl-CoA synthetase long chain family member 1)
- AFF2 (ALF transcription elongation factor 2)
- AIF1 (allograft inflammatory factor 1)
- AIM2 (absent in melanoma 2)
- ANPEP (alanyl aminopeptidase, membrane)
- AOAH (acyloxyacyl hydrolase)
- APP (amyloid beta precursor protein)
- ARHGDIB (Rho GDP dissociation inhibitor beta)
- ATP8B4 (ATPase phospholipid transporting 8B4 (putative))
- BCL2A1 (BCL2 related protein A1)
- BEX1 (brain expressed X-linked 1)
- BEX2 (brain expressed X-linked 2)
- CCL2 (C-C motif chemokine ligand 2)
- CCL5 (C-C motif chemokine ligand 5)
- CD4 (CD4 molecule)
- CD93 (CD93 molecule)
- CDA (cytidine deaminase)
- CDC42EP3 (CDC42 effector protein 3)
- CES1 (carboxylesterase 1)
- CES1P1 (carboxylesterase 1 pseudogene 1)
- CFB (complement factor B)
- CHI3L1 (chitinase 3 like 1)
- CLEC12A (C-type lectin domain family 12 member A)
- CLEC12B (C-type lectin domain family 12 member B)
- CLEC2D (C-type lectin domain family 2 member D)
- CLEC5A (C-type lectin domain containing 5A)
- CPVL (carboxypeptidase vitellogenic like)
- CST7 (cystatin F)
- CSTA (cystatin A)
- CTSD (cathepsin D)
- CTSG (cathepsin G)
- CTSS (cathepsin S)
- CXCL10 (C-X-C motif chemokine ligand 10)
- CXCR4 (C-X-C motif chemokine receptor 4)
- CYBB (cytochrome b-245 beta chain)
- CYSLTR1 (cysteinyl leukotriene receptor 1)
- CYTIP (cytohesin 1 interacting protein)
- DDX60 (DExD/H-box helicase 60)
- DIAPH2 (diaphanous related formin 2)
- DOCK10 (dedicator of cytokinesis 10)
- DOCK2 (dedicator of cytokinesis 2)
- DPYSL2 (dihydropyrimidinase like 2)
- EIF4E3 (eukaryotic translation initiation factor 4E family member 3)
- ELANE (elastase, neutrophil expressed)
- EMB (embigin)
- EPB41L3 (erythrocyte membrane protein band 4.1 like 3)
- EVI2A (ecotropic viral integration site 2A)
- FAP (fibroblast activation protein alpha)
- FAR2 (fatty acyl-CoA reductase 2)
- FCGR2A (Fc gamma receptor IIa)
- FCGR2B (Fc gamma receptor IIb)
- FCGR2C (Fc gamma receptor IIc (gene/pseudogene))
- FLI1 (Fli-1 proto-oncogene, ETS transcription factor)
- GCA (grancalcin)
- GPNMB (glycoprotein nmb)
- GPR183 (G protein-coupled receptor 183)
- HCLS1 (hematopoietic cell-specific Lyn substrate 1)
- HCST (hematopoietic cell signal transducer)
- IAH1 (isoamyl acetate hydrolyzing esterase 1 (putative))
- IFI44 (interferon induced protein 44)
- IFI44L (interferon induced protein 44 like)
- IFIH1 (interferon induced with helicase C domain 1)
- IFIT1 (interferon induced protein with tetratricopeptide repeats 1)
- IFIT1B (interferon induced protein with tetratricopeptide repeats 1B)
- IFIT2 (interferon induced protein with tetratricopeptide repeats 2)
- IFIT3 (interferon induced protein with tetratricopeptide repeats 3)
- IL18 (interleukin 18)
- IL2RG (interleukin 2 receptor subunit gamma)
- INPP5D (inositol polyphosphate-5-phosphatase D)
- IRAK3 (interleukin 1 receptor associated kinase 3)
- IRF8 (interferon regulatory factor 8)
- ITGA4 (integrin subunit alpha 4)
- ITGA6 (integrin subunit alpha 6)
- ITGAL (integrin subunit alpha L)
- ITGB2 (integrin subunit beta 2)
- LCP1 (lymphocyte cytosolic protein 1)
- LPCAT2 (lysophosphatidylcholine acyltransferase 2)
- LPXN (leupaxin)
- LY86 (lymphocyte antigen 86)
- LYST (lysosomal trafficking regulator)
- LYZ (lysozyme)
- MCTP1 (multiple C2 and transmembrane domain containing 1)
- MEIS1 (Meis homeobox 1)
- MNDA (myeloid cell nuclear differentiation antigen)
- MS4A4A (membrane spanning 4-domains A4A)
- MS4A4E (membrane spanning 4-domains A4E)
- MT1X (metallothionein 1X)
- MT2A (metallothionein 2A)
- MX1 (MX dynamin like GTPase 1)
- MX2 (MX dynamin like GTPase 2)
- MYOF (myoferlin)
- NCKAP1L (NCK associated protein 1 like)
- NDRG1 (N-myc downstream regulated 1)
- NKG7 (natural killer cell granule protein 7)
- NRG4 (neuregulin 4)
- OAS1 (2'-5'-oligoadenylate synthetase 1)
- OAS2 (2'-5'-oligoadenylate synthetase 2)
- PARP9 (poly(ADP-ribose) polymerase family member 9)
- PECAM1 (platelet and endothelial cell adhesion molecule 1)
- PGM1 (phosphoglucomutase 1)
- PHF11 (PHD finger protein 11)
- PIK3AP1 (phosphoinositide-3-kinase adaptor protein 1)
- PLEK (pleckstrin)
- PSMB8 (proteasome 20S subunit beta 8)
- PTPN6 (protein tyrosine phosphatase non-receptor type 6)
- PTPRC (protein tyrosine phosphatase receptor type C)
- PYHIN1 (pyrin and HIN domain family member 1)
- RASSF2 (Ras association domain family member 2)
- RBMS1 (RNA binding motif single stranded interacting protein 1)
- RCN1 (reticulocalbin 1)
- RGS18 (regulator of G protein signaling 18)
- RNASE2 (ribonuclease A family member 2)
- RNASE3 (ribonuclease A family member 3)
- RNASE6 (ribonuclease A family member 6)
- SAMD9L (sterile alpha motif domain containing 9 like)
- SATB1 (SATB homeobox 1)
- SH3KBP1 (SH3 domain containing kinase binding protein 1)
- SLA (Src like adaptor)
- SLC44A1 (solute carrier family 44 member 1)
- SLFN5 (schlafen family member 5)
- SNTB1 (syntrophin beta 1)
- SORL1 (sortilin related receptor 1)
- SUCNR1 (succinate receptor 1)
- SYK (spleen associated tyrosine kinase)
- TNFSF13B (TNF superfamily member 13b)
- TRERF1 (transcriptional regulating factor 1)
- VLDLR (very low density lipoprotein receptor)
